Organism: Danio rerio
Source: FishEnrichr library GO Biological Process 2018
Set type: genes annotated to a Gene Ontology biological process

Genes (51):
si:dkey-58i8, pimr110, mapkapk2b, src, pimr127, tnk2b, pimr120, dclk2a, pim1, pimr133, ptk2ab, pimr115, pimr95, si:ch73-60h1, pimr132, LOC795526, pim2, pimr123, si:dkey-93l1, pimr118, pimr131, si:ch211-122l14, pimr92, si:dkey-248f6, pimr128,
pimr93, si:dkey-58b18, ulk2, pimr191, pimr124, sla1a, pimr139, si:dkey-40m6, tnk1, melk, si:ch73-340m8, pimr112, mapkapk2a, frk, matk, pimr113, pimr119, si:ch1073-526c11, pimr197, tec, pim3, csk, pimr129, pimr134, pimr196,
pimr117

Gene set: protein autophosphorylation (GO:0046777)
